# Pulmonary hypertension

Organism: Rattus norvegicus
Source: miEAA, MNDR precursor

microRNAs (1):
- rno-mir-206
